lagging strand elongation
Macaca mulatta, Gene Ontology annotations

The process in which an existing DNA strand is extended in a net 3' to 5' direction by activities including the addition of nucleotides to the 3' end of the strand, complementary to an existing template, as part of DNA replication. Lagging strand DNA elongation proceeds by discontinuous synthesis of short stretches of DNA, known as Okazaki fragments, from RNA primers; these fragments are then joined by DNA ligase. Although each segment of nascent DNA is synthesized in the 5' to 3' direction, the overall direction of lagging strand synthesis is 3' to 5', mirroring the progress of the replication fork.

Identifier: GO:0006273
Parent terms: is a DNA strand elongation involved in DNA replication
Child terms with annotated genes: DNA replication, Okazaki fragment processing (2)
Aspect: biological process
Evidence codes: IBA biological aspect of ancestor

Genes annotated directly (3):
- LIG1 (DNA ligase 1): involved in, IBA
- LIG3 (DNA ligase 3): involved in, IBA
- POLA1 (DNA polymerase alpha 1, catalytic subunit): involved in, IBA

Further genes annotated to more specific terms (1):
- SLC25A16 (solute carrier family 25 member 16)
